# protein phosphatase type 2A complex

Organism: Gallus gallus
Source: Gene Ontology annotations
Aspect: cellular component
Evidence codes: IBA biological aspect of ancestor; IEA electronic annotation; ISS sequence or structural similarity

A protein complex that has protein serine/threonine phosphatase activity that is polycation-stimulated (PCS), being directly stimulated by protamine, polylysine, or histone H1; it constitutes a subclass of several enzymes activated by different histones and polylysine, and consists of catalytic, scaffolding, and regulatory subunits. The catalytic and scaffolding subunits form the core enzyme, and the holoenzyme also includes the regulatory subunit.

Genes annotated directly (8):
- IER5 (immediate early response 5): colocalizes with, IEA
- PPP2R2D (protein phosphatase 2 regulatory subunit Bdelta): part of, IEA; IBA; ISS
- PPP2R3A (protein phosphatase 2 regulatory subunit B''alpha): part of, IBA; IEA
- PPP2R3B (protein phosphatase 2 regulatory subunit B''beta): part of, IBA
- PPP2R5A (protein phosphatase 2 regulatory subunit B'alpha): part of, IEA; IBA
- PPP2R5D (protein phosphatase 2 regulatory subunit B'delta): part of, IEA; IBA
- PPP2R5E (protein phosphatase 2 regulatory subunit B'epsilon): part of, IEA; IBA
- PTPA (protein phosphatase 2 phosphatase activator): part of, IBA; IEA

Genes annotated directly: part of, IEA (7):
- NKD1 (naked cuticle homolog 1)
- PPP2CA (protein phosphatase 2 catalytic subunit alpha)
- PPP2CB (protein phosphatase 2 catalytic subunit beta)
- PPP2R2A (protein phosphatase 2 regulatory subunit Balpha)
- PPP2R2B (protein phosphatase 2 regulatory subunit Bbeta)
- PPP2R2C (protein phosphatase 2 regulatory subunit Bgamma)
- PPP2R5C (protein phosphatase 2 regulatory subunit B'gamma)

Identifier: GO:0000159
Synonyms: PP2A complex
Parent terms: is a protein serine/threonine phosphatase complex
